Cell type: Cycling cell, Lung
Species: Homo sapiens
Database: CellMarker 2.0
Papers: IFN-γ and TNF-α drive a CXCL10+ CCL2+ macrophage phenotype expanded in severe COVID-24 lungs and inflammatory diseases with tissue inflammation. Genome medicine 2021 (PMID 33879239)
Tissue: Lung
Condition: normal

Marker genes (1):
- MKI67 (marker of proliferation Ki-67): experiment (PMID 33879239)
